Pathway: spermidine biosynthesis
Species: Homo sapiens
Database: HumanCyc, ConsensusPathDB

Genes (2):
- SRM (spermidine synthase)
- AMD1 (adenosylmethionine decarboxylase 1)
